Organism: Mus musculus
Source: miEAA, GO Annotations indirect mature

microRNAs (27):
- mmu-miR-139-5p
- mmu-miR-1a-3p
- mmu-miR-146b-5p
- mmu-miR-374b-5p
- mmu-miR-199b-3p
- mmu-miR-23b-3p
- mmu-miR-34b-5p
- mmu-miR-146a-3p
- mmu-miR-16-5p
- mmu-miR-124-3p
- mmu-miR-369-3p
- mmu-miR-34c-5p
- mmu-miR-142a-5p
- mmu-miR-34a-5p
- mmu-miR-140-5p
- mmu-miR-34a-3p
- mmu-miR-7b-5p
- mmu-miR-344e-3p
- mmu-miR-541-5p
- mmu-miR-154-5p
- mmu-miR-410-3p
- mmu-miR-181a-5p
- mmu-miR-146a-5p
- mmu-miR-9-5p
- mmu-miR-344d-3p
- mmu-miR-340-5p
- mmu-miR-380-3p

microRNA set: neuroendocrine cell differentiation (GO:0061101)
